Relations of Homo sapiens FBXO41 in curated interaction databases, through Pathway Commons

FBXO41 interacts with BMI1 (IntAct) [PMID 34316702]; DISC1 (IntAct/BioGRID) [PMID 17043677, 31413325]; JTB (BIND) [PMID 15070733]; SKP1 (BIND/IntAct/BioGRID) [PMID 15070733, 35598880]; SKP2 (BioGRID) [PMID 35598880].
FBXO41 is in a complex with CUL1 (IntAct) [PMID 14681455, 15520277, 34445249, 35598880]; RBX1 (IntAct) [PMID 14681455, 15520277, 34445249, 35598880]; SKP1 (IntAct) [PMID 14681455, 15520277, 34445249, 35598880].